demyelinating disease
Drosophila melanogaster, Alliance of Genome Resources disease annotations

A central nervous system disease that is characterized by damage to the myelin sheath present around nerve axons.

Identifier: DOID:3213
Synonyms: Clinically Isolated CNS Demyelinating Syndrome; demyelinating diseases; Demyelinating Disorder; Demyelinating Disorders; Demyelination; Demyelinations
Parent terms: is a neurodegenerative disease
Child terms with annotated genes: polyradiculoneuropathy (1); central pontine myelinolysis (6); Demyelinating Autoimmune Diseases, CNS (88); Hereditary Central Nervous System Demyelinating Diseases (36)
Evidence codes: IEA electronic annotation

Associated genes (6):
- Myc (Myc): implicated via orthology, IEA based on MYC (Hsa)
- CG8299 (uncharacterized protein): implicated via orthology, IEA based on KLK6 (Hsa)
- Try29F (Trypsin 29F): implicated via orthology, IEA based on KLK6 (Hsa)
- CG31954 (uncharacterized protein): implicated via orthology, IEA based on KLK6 (Hsa)
- vnd (ventral nervous system defective): marker via orthology, IEA based on Nkx2-2 (Rno)
- betaTub56D (beta-Tubulin at 56D): implicated via orthology, IEA based on Tubb4a (Rno)

Further genes annotated to more specific terms (118):
- Ace (Acetylcholine esterase)
- AIMP1 (aaRS-interacting multifunctional protein 1)
- AIMP2 (aaRS-interacting multifunctional protein 2)
- aralar1 (aralar1)
- ArgRS (Arginyl-tRNA synthetase)
- beta4GalNAcTA (beta1,4-N-acetylgalactosaminyltransferase A)
- bib (big brain)
- C901 (C901)
- cac (cacophony)
- CG13926 (uncharacterized protein)
- CG1572 (uncharacterized protein)
- CG16935 (uncharacterized protein)
- CG3165 (uncharacterized protein)
- CG32264 (uncharacterized protein)
- CG4301 (uncharacterized protein)
- CG4757 (uncharacterized protein)
- CG8916 (uncharacterized protein)
- CG9095 (uncharacterized protein)
- CG9981 (uncharacterized protein)
- Cht10 (Chitinase 10)
- Cht11 (Chitinase 11)
- Cht2 (Chitinase 2)
- Cht4 (Chitinase 4)
- Cht5 (Chitinase 5)
- Cht7 (Chitinase 7)
- Cht8 (Chitinase 8)
- Cht9 (Chitinase 9)
- ci (cubitus interruptus)
- CtsB (Cathepsin B)
- CtsL2 (Cathepsin L2)
- CtsL3 (Cathepsin L3)
- D (Dichaete)
- Drip (drip)
- Eglp1 (Entomoglyceroporin 1)
- Eglp2 (Entomoglyceroporin 2)
- Eglp4 (Entomoglyceroporin 4)
- ema (endosomal maturation defective)
- Est-P (Esterase P)
- GluProRS (Glutamyl-prolyl-tRNA synthetase)
- Grd (Glycine receptor)
- GstT1 (Glutathione S transferase T1)
- GstT2 (Glutathione S transferase T2)
- GstT3 (Glutathione S transferase T3)
- GstT4 (Glutathione S transferase T4)
- HDAC1 (Histone deacetylase 1)
- hh (hedgehog)
- Hr96 (Hormone receptor-like in 96)
- Hsc70-1 (Heat shock protein 70 cognate 1)
- Hsc70-4 (Heat shock protein 70 cognate 4)
- Hsp60A (Heat shock protein 60A)
- Hsp60B (Heat shock protein 60B)
- Hsp60C (Heat shock protein 60C)
- Hsp60D (Heat shock protein 60D)
- Hsp83 (Heat shock protein 83)
- Hyccin (hyccin)
- Idgf1 (Imaginal disc growth factor 1)
- Idgf2 (Imaginal disc growth factor 2)
- Idgf3 (Imaginal disc growth factor 3)
- Idgf4 (Imaginal disc growth factor 4)
- Idgf5 (Imaginal disc growth factor 5)
- Idgf6 (Imaginal disc growth factor 6)
- ifc (infertile crescent)
- Jhedup (Juvenile hormone esterase duplication)
- Khc (Kinesin heavy chain)
- Klc (Kinesin light chain)
- kon (kon-tiki)
- Lrch (Leucine-rich-repeats and calponin homology domain protein)
- M6 (M6)
- Mcr (Macroglobulin complement-related)
- mt:ATPase6 (mitochondrial ATPase subunit 6)
- mt:ND1 (mitochondrial NADH-ubiquinone oxidoreductase chain 1)
- mt:ND2 (mitochondrial NADH-ubiquinone oxidoreductase chain 2)
- Mvl (Malvolio)
- ND-49 (NADH dehydrogenase (ubiquinone) 49 kDa subunit)
- ND-49L (NADH dehydrogenase (ubiquinone) 49 kDa subunit-like)
- nec (necrotic)
- P5cr-2 (Pyrroline-5-carboxylate reductase-like 2)
- park (parkin)
- PolG1 (DNA polymerase gamma subunit 1)
- Polr1A (RNA polymerase I subunit A)
- Polr1C (RNA polymerase I and III subunit C)
- Polr3A (RNA polymerase III subunit A)
- Polr3B (RNA polymerase III subunit B)
- Polr3K (RNA polymerase III subunit K)
- Prip (prip)
- Prosbeta1 (Proteasome beta1 subunit)
- Ptp69D (Protein tyrosine phosphatase 69D)
- Rho1 (Rho1)
- RNF220 (ring finger protein 220)
- Sap-r (Saposin-related)
- Ser (Serrate)
- sll (slalom)
- Snmp1 (Sensory neuron membrane protein 1)
- Snmp2 (Sensory neuron membrane protein 2)
- sona (sol narae)
- Spn27A (Serpin 27A)
- Spn28B (Serpin 28B)
- Spn28Da (Serpin 28Da)
- Spn28Db (Serpin 28Db)
- Spn28Dc (Serpin 28Dc)
- Spn28F (Serpin 28F)
- Spn31A (Serpin 31A)
- Spn38F (Serpin 38F)
- Spn42Dd (Serpin 42Dd)
- Spn43Aa (Serpin 43Aa)
- Spn47C (Serpin 47C)
- Spn53F (Serpin 53F)
- Spn55B (Serpin 55B)
- Spn88Ea (Serpin 88Ea)
- Spn88Eb (Serpin 88Eb)
- stl (stall)
- Tehao (tehao)
- Timp (Tissue inhibitor of metalloproteases)
- Tl (Toll)
- Tmem63 (Transmembrane protein 63)
- Ufm1 (Ubiquitin-fold modifier 1)
- unc-104 (uncoordinated-104)
- Vps11 (Vacuolar protein sorting 11)
